# intervening zone

Organism: Danio rerio
Source: FishEnrichr library Anatomy GeneRIF Predicted zscore
Set type: genes predicted for the term from their co-expression with genes already linked to it

Genes (41):
vangl2, foxi1, lamb1a, ptch2, grhl3, smarca4a, fbn3, notch3, lama1, smo, fgfr1a, her11, frem1b, rax, sec31a, yap1, gli2b, gpc4, cdh2, dvl2, fbl, mxtx2, hoxb1a, greb1, cyp26a1,
hdac1, snai1a, dld, hes3, sae1, gli2a, irx7, chd7, sox11a, ctcf, epha4a, alcamb, wnt5b, scrib, sulf1, klf17
